Organism: Rattus norvegicus
Source: miEAA, GO Annotations indirect mature

microRNAs (1):
rno-miR-9a-3p

microRNA set: potassium channel activator activity (GO:0099104)
